Phenotype: Quadriceps muscle weakness
Species: Homo sapiens
Database: Human Phenotype Ontology gene annotations
Description: Weakness of the quadriceps muscle (that is, of the muscle fasciculus of quadriceps femoris).
Identifier: HP:0003731
Synonyms: Quadriceps weakness
Parent terms: is a Proximal lower limb muscle weakness

Genes with this phenotype in their diseases (22):
- ADSS1 (adenylosuccinate synthase 1): Adenylosuccinate synthetase-like 1-related distal myopathy (ORPHA:482601, frequent)
- ANO5 (anoctamin 5): Miyoshi muscular dystrophy 3 (OMIM:613319, 5/12)
- COL12A1 (collagen type XII alpha 1 chain): Bethlem muscular dystrophy (ORPHA:610, frequent)
- COL6A1 (collagen type VI alpha 1 chain): Bethlem muscular dystrophy (ORPHA:610, frequent)
- COL6A2 (collagen type VI alpha 2 chain): Bethlem muscular dystrophy (ORPHA:610, frequent)
- COL6A3 (collagen type VI alpha 3 chain): Bethlem muscular dystrophy (ORPHA:610, frequent)
- DMD (dystrophin): Symptomatic form of muscular dystrophy of Duchenne and Becker in female carriers (ORPHA:206546, occasional)
- DYSF (dysferlin): Miyoshi myopathy (ORPHA:45448, frequent)
- GDAP1 (ganglioside induced differentiation associated protein 1): Charcot-Marie-Tooth disease type 4A (ORPHA:99948, occasional); Autosomal recessive Charcot-Marie-Tooth disease with hoarseness (ORPHA:101097, frequent)
- GNE (glucosamine (UDP-N-acetyl)-2-epimerase/N-acetylmannosamine kinase): GNE myopathy (ORPHA:602)
- HSPG2 (heparan sulfate proteoglycan 2): Schwartz-Jampel syndrome type 1 (OMIM:255800, 2/3)
- MFN2 (mitofusin 2): Autosomal dominant Charcot-Marie-Tooth disease type 2A2 (ORPHA:99947, occasional)
- PHKA1 (phosphorylase kinase regulatory subunit alpha 1): glycogen storage disease IXd (OMIM:300559, 1/1)
- POLG (DNA polymerase gamma, catalytic subunit): Autosomal dominant progressive external ophthalmoplegia (ORPHA:254892, frequent)
- POLG2 (DNA polymerase gamma 2, accessory subunit): Autosomal dominant progressive external ophthalmoplegia (ORPHA:254892, frequent)
- RRM2B (ribonucleotide reductase regulatory TP53 inducible subunit M2B): Autosomal dominant progressive external ophthalmoplegia (ORPHA:254892, frequent)
- SLC25A4 (solute carrier family 25 member 4): Autosomal dominant progressive external ophthalmoplegia (ORPHA:254892, frequent)
- TNNT1 (troponin T1, slow skeletal type): nemaline myopathy 5C, autosomal dominant (OMIM:620389, 1/9)
- TRIM32 (tripartite motif containing 32): autosomal recessive limb-girdle muscular dystrophy type 2H (OMIM:254110)
- TTN (titin): myopathy, myofibrillar, 9, with early respiratory failure (OMIM:603689); Tibial muscular dystrophy (ORPHA:609, occasional)
- TWNK (twinkle mtDNA helicase): Autosomal dominant progressive external ophthalmoplegia (ORPHA:254892, frequent)
- VCP (valosin containing protein): Autosomal dominant Charcot-Marie-Tooth disease type 2Y (ORPHA:435387, occasional)
